Organism: Homo sapiens
Source: MSigDB 2026.2.Hs, GO biological process

Members (8):
- GLUL (glutamate-ammonia ligase)
- OTC (ornithine transcarbamylase)
- RHAG (Rh associated glycoprotein)
- RHBG (Rh family B glycoprotein)
- RHCE (Rh blood group CcEe antigens)
- RHCG (Rh family C glycoprotein)
- RHD (Rh blood group D antigen)
- SLC12A1 (solute carrier family 12 member 1)

Gene set: GOBP_AMMONIUM_HOMEOSTASIS
ammonium homeostasis
Exact source: GO:0097272
